GO term: N-hydroxyarylamine O-acetyltransferase activity
Species: Rattus norvegicus
Database: Gene Ontology annotations
Description: Catalysis of the reaction: acetyl-CoA + an N-hydroxyarylamine = CoA + an N-acetoxyarylamine.
Identifier: GO:0046990
Parent terms: is a O-acetyltransferase activity
Aspect: molecular function
Evidence codes: IDA direct assay; IEA electronic annotation; ISO sequence orthology; ISS sequence or structural similarity

Genes annotated directly (2):
- Nat1 (N-acetyltransferase 1): enables, IDA PMID:8761433; IEA; ISO
- Nat2 (N-acetyltransferase 2): enables, IEA; ISS; ISO
